Set: protein kinase activity
Species: Homo sapiens
Database: Harmonizome dataset GO Molecular Function Annotations 2015
Description: Catalysis of the phosphorylation of an amino acid residue in a protein, usually according to the reaction: a protein + ATP = a phosphoprotein + ADP. (Gene Ontology, GO_0004672)
Link: http://amigo.geneontology.org/amigo/term/GO:0004672
Set type: molecular function

Genes (584):
AAK1, ABL1, ABL2, ACVR1, ACVR1B, ACVR1C, ACVR2A, ACVR2B, ACVRL1, ADCK1, ADCK2, ADCK5, AKAP13, AKT1, AKT2, AKT3, ALK, ALPK1, ALPK2, ALPK3, AMHR2, ANKK1, ARAF, ATM, ATP23,
ATR, AURKA, AURKB, AURKC, AVP, AXL, BAZ1B, BCKDK, BCR, BLK, BMP2K, BMPR1A, BMPR1B, BMPR2, BMX, BRAF, BRSK1, BRSK2, BTK, BUB1, BUB1B, CAB39, CAD, CAMK1, CAMK1D,
CAMK1G, CAMK2A, CAMK2B, CAMK2D, CAMK2G, CAMK4, CAMKK1, CAMKK2, CAMKV, CASK, CASS4, CCL2, CCL3, CCL5, CCL8, CCNB1, CCND1, CCND3, CCNH, CCNK, CDC42BPA, CDC42BPB, CDC42BPG, CDC7, CDK1,
CDK10, CDK11A, CDK11B, CDK12, CDK13, CDK14, CDK15, CDK16, CDK17, CDK18, CDK19, CDK2, CDK20, CDK3, CDK4, CDK5, CDK5R1, CDK6, CDK7, CDK8, CDK9, CDKL1, CDKL2, CDKL3, CDKL4,
CDKL5, CDKN1A, CEP43, CERT1, CHEK1, CHEK2, CHUK, CILK1, CIT, CLK1, CLK2, CLK3, CLK4, CNTLN, COQ8B, CPNE3, CRIM1, CSF1R, CSK, CSNK1A1, CSNK1A1L, CSNK1D, CSNK1G1, CSNK1G2, CSNK1G3,
CSNK2A1, CSNK2A2, CSNK2A3, CSNK2B, DAPK1, DAPK2, DAPK3, DCAF1, DCLK1, DCLK2, DCLK3, DCX, DDR1, DDR2, DMPK, DSTYK, DYRK1A, DYRK1B, DYRK2, DYRK3, DYRK4, EFEMP1, EFNA3, EFNA4, EFNB3,
EGFR, EIF2AK1, EIF2AK2, EIF2AK3, EIF2AK4, EPHA1, EPHA10, EPHA2, EPHA3, EPHA4, EPHA5, EPHA6, EPHA7, EPHA8, EPHB1, EPHB2, EPHB3, EPHB4, EPHB6, ERBB2, ERBB3, ERBB4, ERCC2, ERCC3, ERN1,
ERN2, FAM20C, FASTK, FASTKD1, FASTKD2, FASTKD3, FASTKD4, FASTKD5, FER, FES, FGFR1, FGFR2, FGFR3, FGFR4, FGFRL1, FGR, FLT1, FLT3, FLT4, FRK, FYN, GAK, GRK1, GRK2, GRK3,
GRK4, GRK5, GRK6, GRK7, GSK3A, GSK3B, GTF2H1, GTF2H3, GTF2H4, GUCY2C, GUCY2D, GUCY2F, HASPIN, HCK, HIPK1, HIPK2, HIPK3, HIPK4, HMGA2, HSPB8, HUNK, IGF1R, IGF2R, IKBKB, IKBKE,
ILK, INSR, INSRR, IRAK1, IRAK2, IRAK3, IRAK4, ITK, ITPKA, JAK1, JAK2, JAK3, KALRN, KCNH1, KCNH2, KCNH3, KCNH4, KCNH5, KCNH8, KDR, KIT, KSR1, KSR2, LATS1, LATS2,
LCK, LIMK1, LIMK2, LMTK1, LMTK2, LMTK3, LRRK1, LRRK2, LTBP1, LTBP4, LTK, LYN, MAK, MAP2K1, MAP2K2, MAP2K3, MAP2K4, MAP2K5, MAP2K6, MAP2K7, MAP3K1, MAP3K10, MAP3K11, MAP3K12, MAP3K13,
MAP3K14, MAP3K15, MAP3K19, MAP3K2, MAP3K20, MAP3K21, MAP3K3, MAP3K4, MAP3K5, MAP3K6, MAP3K7, MAP3K8, MAP3K9, MAP4K1, MAP4K2, MAP4K3, MAP4K4, MAP4K5, MAPK1, MAPK10, MAPK11, MAPK12, MAPK13, MAPK14, MAPK15,
MAPK3, MAPK4, MAPK6, MAPK7, MAPK8, MAPK9, MAPKAPK2, MAPKAPK3, MAPKAPK5, MARK1, MARK2, MARK3, MARK4, MAST1, MAST2, MAST3, MAST4, MASTL, MATK, MELK, MERTK, MET, MINK1, MKNK1, MKNK2,
MLKL, MMD, MMD2, MNAT1, MOK, MOS, MST1R, MTOR, MUSK, MYLK, MYLK2, MYLK3, MYLK4, MYO3A, MYO3B, NEK1, NEK10, NEK11, NEK2, NEK3, NEK4, NEK5, NEK6, NEK7, NEK8,
NEK9, NEXN, NIM1K, NLK, NPR1, NPR2, NPRL2, NPTN, NRBP1, NRBP2, NRK, NRP1, NRP2, NTRK1, NTRK2, NTRK3, NUAK1, NUAK2, OBSCN, OXSR1, PAK1, PAK2, PAK3, PAK4, PAK5,
PAK6, PASK, PBK, PDGFRA, PDGFRB, PDGFRL, PDIK1L, PDK1, PDK2, PDK3, PDK4, PDPK1, PEAK1, PHKA1, PHKA2, PHKB, PHKG1, PHKG2, PIK3C3, PIK3CA, PIK3CG, PIK3R4, PIM1, PIM2, PIM3,
PINK1, PKDCC, PKMYT1, PKN1, PKN2, PKN3, PLK1, PLK2, PLK3, PLK4, PLK5, PNCK, POMK, PPP4C, PRAG1, PRKAA1, PRKAA2, PRKAB1, PRKAB2, PRKACA, PRKACB, PRKACG, PRKAG1, PRKAG2, PRKAG3,
PRKCA, PRKCB, PRKCD, PRKCE, PRKCG, PRKCH, PRKCI, PRKCQ, PRKCZ, PRKD1, PRKD2, PRKD3, PRKDC, PRKG1, PRKG2, PRKX, PRP4K, PSKH1, PSKH2, PTK2, PTK2B, PTK6, PTK7, PXK, RAF1,
RELN, RET, RIOK1, RIOK2, RIOK3, RIPK1, RIPK2, RIPK3, RNASEL, ROCK1, ROCK2, ROR1, ROR2, ROS1, RPS6KA1, RPS6KA2, RPS6KA3, RPS6KA4, RPS6KA5, RPS6KA6, RPS6KB1, RPS6KB2, RPS6KC1, RPS6KL1, RYK,
SBK1, SBK2, SBK3, SCYL1, SCYL2, SGK1, SGK2, SHC1, SIK2, SIK3, SLK, SMG1, SNRK, SNX15, SOX9, SPEG, SQSTM1, SRC, SRMS, SRPK1, SRPK2, SRPK3, STK10, STK11, STK16,
STK17A, STK17B, STK24, STK25, STK26, STK3, STK31, STK32A, STK32B, STK32C, STK33, STK35, STK36, STK38, STK38L, STK39, STK4, STK40, STKLD1, STRADA, STRADB, STYK1, SYK, TAF1, TAF1L,
TAOK1, TAOK2, TAOK3, TBCK, TBK1, TEC, TEK, TESK1, TESK2, TEX14, TGFB2, TGFBR1, TGFBR2, TGFBR3, TIE1, TLK1, TLK2, TNIK, TNK1, TNK2, TP53RK, TRIB1, TRIB2, TRIM24, TRIM27,
TRIM28, TRIO, TRPM6, TRPM7, TSSK1B, TSSK2, TSSK3, TSSK4, TSSK6, TTBK1, TTBK2, TTK, TTN, TWF1, TXK, TYK2, TYRO3, UHMK1, ULK1, ULK2, ULK3, ULK4, VRK1, VRK2, VRK3,
WEE1, WEE2, WHR1, WNK1, WNK2, WNK3, WNK4, YES1, ZAP70
